# T cells, Biliary

Organism: Homo sapiens
Source: singleCellBase
Tissue: Biliary

Markers, PMID 32663198 (1):
CD8A

Subtypes: Cytotoxic T cells
Papers: Targeting tumor-associated macrophages and granulocytic myeloid-derived suppressor cells augments PD-1 blockade in cholangiocarcinoma
